# Disorder of Achilles tendon

Organism: Homo sapiens
Source: Enrichr library DisGeNET
Set type: genes associated with a disease
Resource: https://www.disgenet.org

Genes (21):
- COL11A2 (collagen type XI alpha 2 chain)
- IL1RN (interleukin 1 receptor antagonist)
- MMP3 (matrix metallopeptidase 3)
- ELN (elastin)
- COL27A1 (collagen type XXVII alpha 1 chain)
- COL1A1 (collagen type I alpha 1 chain)
- TAC1 (tachykinin precursor 1)
- COL11A1 (collagen type XI alpha 1 chain)
- BGN (biglycan)
- TLR4 (toll like receptor 4)
- TLR2 (toll like receptor 2)
- ACAN (aggrecan)
- NOS3 (nitric oxide synthase 3)
- IL6 (interleukin 6)
- FBN2 (fibrillin 2)
- NOS2 (nitric oxide synthase 2)
- GDF5 (growth differentiation factor 5)
- CASP8 (caspase 8)
- COL5A1 (collagen type V alpha 1 chain)
- TNC (tenascin C)
- IL1B (interleukin 1 beta)
